Organism: Homo sapiens
Source: Enrichr library Rummagene transcription factors
Set type: gene sets mined from supplementary tables of open-access papers
Resource: https://rummagene.com/

Genes (53):
- TFPI2 (tissue factor pathway inhibitor 2)
- PERP (p53 apoptosis effector related to PMP22)
- C1GALT1C1 (C1GALT1 specific chaperone 1)
- ZMPSTE24 (zinc metallopeptidase STE24)
- CPVL (carboxypeptidase vitellogenic like)
- LIFR (LIF receptor subunit alpha)
- TOR4A (torsin family 4 member A)
- EFNA5 (ephrin A5)
- SLC7A2 (solute carrier family 7 member 2)
- CTSL (cathepsin L)
- GJA1 (gap junction protein alpha 1)
- CRISPLD1 (cysteine rich secretory protein LCCL domain containing 1)
- DLK1 (delta like non-canonical Notch ligand 1)
- SLC30A1 (solute carrier family 30 member 1)
- MET (MET proto-oncogene, receptor tyrosine kinase)
- STIM2 (stromal interaction molecule 2)
- PCSK5 (proprotein convertase subtilisin/kexin type 5)
- TUBA1C (tubulin alpha 1c)
- PLK2 (polo like kinase 2)
- RIOK2 (RIO kinase 2)
- HSPA5 (heat shock protein family A (Hsp70) member 5)
- AKAP1 (A-kinase anchoring protein 1)
- GZMM (granzyme M)
- PAG1 (phosphoprotein membrane anchor with glycosphingolipid microdomains 1)
- ATP2A2 (ATPase sarcoplasmic/endoplasmic reticulum Ca2+ transporting 2)
- AMTN (amelotin)
- CXADR (CXADR cell adhesion molecule)
- ANLN (anillin, actin binding protein)
- AQP3 (aquaporin 3 (Gill blood group))
- PCDH7 (protocadherin 7)
- DDR2 (discoidin domain receptor tyrosine kinase 2)
- MT-ND6 (mitochondrially encoded NADH dehydrogenase 6)
- VLDLR (very low density lipoprotein receptor)
- CD55 (CD55 molecule (Cromer blood group))
- LIN28B (lin-28 RNA binding posttranscriptional regulator B)
- ANXA3 (annexin A3)
- RGS16 (regulator of G protein signaling 16)
- ADAM10 (ADAM metallopeptidase domain 10)
- SPOCK1 (SPARC (osteonectin), cwcv and kazal like domains proteoglycan 1)
- TNFRSF8 (TNF receptor superfamily member 8)
- HSPA13 (heat shock protein family A (Hsp70) member 13)
- NOTCH2 (notch receptor 2)
- ESYT1 (extended synaptotagmin 1)
- CD109 (CD109 molecule)
- PTPRG (protein tyrosine phosphatase receptor type G)
- EMP1 (epithelial membrane protein 1)
- CTSV (cathepsin V)
- SLC38A5 (solute carrier family 38 member 5)
- ANTXR2 (ANTXR cell adhesion molecule 2)
- LHX8 (LIM homeobox 8)
- TGFBI (transforming growth factor beta induced)
- SREBF1 (sterol regulatory element binding transcription factor 1)
- AHCTF1 (AT-hook containing transcription factor 1)

Gene set: PMC6987220-41467 2020 14312 MOESM5 ESM.xlsx-P53 Spheres-14 Names TP53
Study: PMC6987220
